PMC10363146-41598 2023 38681 MOESM1 ESM.pdf-440-ZNF239 ZNF239
Homo sapiens, Enrichr library Rummagene transcription factors

Study: PMC10363146
Set type: gene sets mined from supplementary tables of open-access papers
Resource: https://rummagene.com/

Genes (24):
ITSN1 SIPA1 NBAS RAPGEF5 DDX18 GPX8 SLC9B2 FBLN2 RBBP4 SYNPO ABCC3 NUP98 TEX9 ZEB1 ASNSD1 MAP3K7 SMURF2 NUP107 RBBP9 NDST2 SMARCE1 TENT5A PLD1 FAIM2
